# Deafness-encephaloneuropathy-obesity-valvulopathy syndrome ORPHA:254898

Organism: Homo sapiens
Source: Enrichr library Orphanet Augmented 2021
Set type: genes associated with a disease
Resource: http://www.orphadata.org/

Genes (101):
- ARHGAP11A (Rho GTPase activating protein 11A)
- AURKA (aurora kinase A)
- BLM (BLM RecQ like helicase)
- BORA (BORA aurora kinase A activator)
- BRIX1 (biogenesis of ribosomes BRX1)
- C1QBP (complement C1q binding protein)
- CCT5 (chaperonin containing TCP1 subunit 5)
- CCT8 (chaperonin containing TCP1 subunit 8)
- CDC123 (cell division cycle 123)
- CDC45 (cell division cycle 45)
- CDKN3 (cyclin dependent kinase inhibitor 3)
- CENPH (centromere protein H)
- CENPN (centromere protein N)
- CENPU (centromere protein U)
- CENPW (centromere protein W)
- CHAC2 (ChaC glutathione specific gamma-glutamylcyclotransferase 2)
- CIP2A (cellular inhibitor of PP2A)
- CKS2 (CDC28 protein kinase regulatory subunit 2)
- CPSF3 (cleavage and polyadenylation specific factor 3)
- CSTF2 (cleavage stimulation factor subunit 2)
- DARS2 (aspartyl-tRNA synthetase 2, mitochondrial)
- DBF4 (DBF4-CDC7 kinase regulatory subunit)
- DDIAS (DNA damage induced apoptosis suppressor)
- DDX21 (DExD-box helicase 21)
- DKC1 (dyskerin pseudouridine synthase 1)
- DTL (denticleless E3 ubiquitin protein ligase adapter)
- ERCC6L (ERCC excision repair 6 like DNA helicase)
- EXO1 (exonuclease 1)
- EXOSC9 (exosome component 9)
- EZH2 (enhancer of zeste 2 polycomb repressive complex 2 subunit)
- FASTKD3 (FASTK mitochondrial RNA regulator 3)
- FBXO5 (F-box protein 5)
- GMNN (geminin DNA replication inhibitor)
- GTPBP4 (GTP binding protein 4)
- HASPIN (histone H3 associated protein kinase)
- HMMR (hyaluronan mediated motility receptor)
- HSPA14 (heat shock protein family A (Hsp70) member 14)
- INTS13 (integrator complex subunit 13)
- LMNB1 (lamin B1)
- LRR1 (leucine rich repeat protein 1)
- LTV1 (LTV1 ribosome biogenesis factor)
- LYAR (Ly1 antibody reactive)
- MAIP1 (matrix AAA peptidase interacting protein 1)
- MASTL (microtubule associated serine/threonine kinase like)
- MCMBP (minichromosome maintenance complex binding protein)
- MIS18A (MIS18 kinetochore protein A)
- MIX23 (mitochondrial matrix import factor 23)
- MTFR2 (mitochondrial fission regulator 2)
- NCAPH (non-SMC condensin I complex subunit H)
- NDC1 (NDC1 transmembrane nucleoporin)
- NIFK (nucleolar protein interacting with the FHA domain of MKI67)
- NIP7 (nucleolar pre-rRNA processing protein NIP7)
- NOL10 (nucleolar protein 10)
- NOL11 (nucleolar protein 11)
- NOP16 (NOP16 nucleolar protein)
- NOP58 (NOP58 ribonucleoprotein)
- NUP37 (nucleoporin 37)
- NUSAP1 (nucleolar and spindle associated protein 1)
- OIP5 (Opa interacting protein 5)
- ORC1 (origin recognition complex subunit 1)
- PA2G4 (proliferation-associated 2G4)
- PAK1IP1 (PAK1 interacting protein 1)
- PARPBP (PARP1 binding protein)
- PDSS1 (decaprenyl diphosphate synthase subunit 1)
- PIGW (phosphatidylinositol glycan anchor biosynthesis class W)
- PINX1 (PIN2 (TERF1) interacting telomerase inhibitor 1)
- POP1 (POP1 ribonuclease P/MRP subunit)
- PPIH (peptidylprolyl isomerase H)
- PRIM1 (DNA primase subunit 1)
- PRPF4 (pre-mRNA splicing tri-snRNP complex factor PRPF4)
- PSMG1 (proteasome assembly chaperone 1)
- RAD18 (RAD18 E3 ubiquitin protein ligase)
- RAD51 (RAD51 recombinase)
- RAD51AP1 (RAD51 associated protein 1)
- RCC1 (regulator of chromosome condensation 1)
- RFC3 (replication factor C subunit 3)
- RFC4 (replication factor C subunit 4)
- RFC5 (replication factor C subunit 5)
- RFWD3 (ring finger and WD repeat domain 3)
- RIOK1 (RIO kinase 1)
- RUMY1 (regulator of UNG2 and MKLN1 interacting yippee protein 1)
- RUMY2 (RUMY family member 2)
- SAAL1 (serum amyloid A like 1)
- SASS6 (SAS-6 centriolar assembly protein)
- SGO1 (shugoshin 1)
- SHCBP1 (SHC binding and spindle associated 1)
- SKA3 (spindle and kinetochore associated complex subunit 3)
- TAF5 (TATA-box binding protein associated factor 5)
- TFB2M (transcription factor B2, mitochondrial)
- TIMM8A (translocase of inner mitochondrial membrane 8A)
- TIPIN (TIMELESS interacting protein)
- TMA16 (translation machinery associated 16 homolog)
- TOE1 (target of EGR1, exonuclease)
- TRMT10C (tRNA methyltransferase 10C, mitochondrial RNase P subunit)
- TRMT6 (tRNA methyltransferase 6 non-catalytic subunit)
- UTP14A (UTP14A small subunit processome component)
- UTP18 (UTP18 small subunit processome component)
- VRK1 (VRK serine/threonine kinase 1)
- WDR43 (WD repeat domain 43)
- YARS2 (tyrosyl-tRNA synthetase 2)
- ZWILCH (zwilch kinetochore protein)
